Organism: Mus musculus
Source: Mouse Genome Informatics, Mammalian Phenotype annotations of single-gene genotypes

Genes whose perturbation gives this phenotype (2):
- Mc4r (melanocortin 4 receptor): Mc4r<tm1Matsu>/Mc4r<tm1Matsu> PMID:31990961
- Zfp451 (zinc finger protein 451): Zfp451<em1Ssli>/Zfp451<em1Ssli> PMID:38600524

Further genes annotated to more specific terms (4):
- Prodh2 (proline dehydrogenase (oxidase) 2)
- Cpa1 (carboxypeptidase A1, pancreatic)
- Clcn5 (chloride channel, voltage-sensitive 5)
- Hnf1a (HNF1 homeobox A)

Phenotype: increased hydroxyproline level
increase in the amount of hydroxyproline, a non-proteinogenic alpha-amino acid that is a major component of collagen and plays a key role in the stability of the collagen triple helix
Identifier: MP:0030678
Parent terms: is a increased amino acid level; is a abnormal hydroxyproline level
Child terms with annotated genes: increased circulating hydroxyproline level (3); hydroxyprolinuria (3)
